Organism: Mus musculus
Source: miEAA, miRBase Seed family mature

microRNAs (1):
mmu-miR-6912-3p

microRNA set: UACCUGA
